microRNA set: NONHSAG006447
Species: Homo sapiens
Database: miEAA, NPInter mature

microRNAs (7):
hsa-miR-362-5p, hsa-miR-200a-5p, hsa-miR-500b-5p, hsa-miR-193b-3p, hsa-miR-141-3p, hsa-miR-30d-3p, hsa-miR-30b-3p
